component 1 iModulon
Staphylococcus aureus USA300, iModulonDB, dataset staph_precise

Function: Virulence Expression
Category: Virulence
Method: independent component analysis of an RNA expression compendium

Member genes:
- LAC_H_01829: LAC_H_01829
- LAC_H_01830: LAC_H_01830
- sbnA (USA300HOU_RS00605): siderophore biosynthesis protein SbnA [Amino acid transport and metabolism]
- arcB (USA300HOU_RS00610): 2,3-diaminopropionate biosynthesis protein SbnB [Amino acid transport and metabolism]
- sbnC (USA300HOU_RS00615): siderophore biosynthesis protein SbnC [Secondary metabolites biosynthesis, transport, and catabolism]
- mdtG (USA300HOU_RS00620): MFS transporter [Carbohydrate transport and metabolism]
- cap8A (USA300HOU_RS00800): capsular polysaccharide type 5 biosynthesis protein cap5A [Cell wall/membrane/envelope biogenesis]
- capB (USA300HOU_RS00805): capsular polysaccharide biosynthesis protein Cap5B [Cell cycle control, cell division, chromosome partitioning]
- capC (USA300HOU_RS00810): capsular polysaccharide biosynthesis protein Cap8C
- cap5F (USA300HOU_RS00825): capsular polysaccharide biosynthesis protein Cap8F [Cell wall/membrane/envelope biogenesis]
- kdpA (USA300HOU_RS11215): potassium-transporting ATPase A chain [Inorganic ion transport and metabolism]
- hrtA (USA300HOU_RS12770): hemin ABC transporter ATP-binding protein [Defense mechanisms]
- hrtB (USA300HOU_RS12775): hemin ABC transporter permease [Inorganic ion transport and metabolism]
- betA (USA300HOU_RS14155): oxygen-dependent choline dehydrogenase [Amino acid transport and metabolism]
- gbsA (USA300HOU_RS14160): betaine-aldehyde dehydrogenase [Energy production and conversion]
- cudT (USA300HOU_RS14180): choline transporter BetT [Inorganic ion transport and metabolism]
